GSK641502A
Homo sapiens, Probes & Drugs

Targets (6):
- PLK1 (polo like kinase 1): inhibitor; biochemical pActivity 6.82
- ACVR2B (activin A receptor type 2B): inhibitor; biochemical pActivity 6.14
- CYP3A4 (cytochrome P450 family 3 subfamily A member 4): biochemical pActivity 5.26
- MAP3K1 (mitogen-activated protein kinase kinase kinase 1): inhibitor; biochemical pActivity 6.22
- SLK (STE20 like kinase): inhibitor; biochemical pActivity 5.71
- STK10 (serine/threonine kinase 10): inhibitor; biochemical pActivity 5.95
